Organism: Saccharomyces cerevisiae S288C
Source: Alliance of Genome Resources disease annotations
Evidence codes: IEA electronic annotation

Associated genes (11):
- BDF1 (chromatin-binding protein BDF1): implicated via orthology, IEA based on BRD4 (Hsa)
- SCH9 (serine/threonine protein kinase SCH9): marker via orthology, IEA based on AKT1 (Hsa)
- SSA4 (Hsp70 family chaperone SSA4): implicated via orthology, IEA based on HSPA1A (Hsa), HSPA1B (Hsa), HSPA1L (Hsa)
- SSA1 (Hsp70 family ATPase SSA1): implicated via orthology, IEA based on HSPA1A (Hsa), HSPA1B (Hsa), HSPA1L (Hsa)
- RSP5 (NEDD4 family E3 ubiquitin-protein ligase): implicated via orthology, IEA based on Nedd4l (Mmu)
- SSA3 (Hsp70 family ATPase SSA3): implicated via orthology, IEA based on HSPA1A (Hsa), HSPA1B (Hsa), HSPA1L (Hsa)
- EST2 (telomerase reverse transcriptase): implicated via orthology, IEA based on TERT (Hsa)
- BDF2 (Bdf2p): implicated via orthology, IEA based on BRD4 (Hsa)
- SET2 (histone methyltransferase SET2): implicated via orthology, IEA based on SETD2 (Hsa)
- SSA2 (Hsp70 family chaperone SSA2): implicated via orthology, IEA based on HSPA1A (Hsa), HSPA1B (Hsa), HSPA1L (Hsa)
- CTS2 (putative chitinase): marker via orthology, IEA based on CHI3L1 (Hsa), CHIT1 (Hsa)

Disease: idiopathic pulmonary fibrosis
A pulmonary fibrosis that is characterized by scarring of the lung characterized by stiffness in the lungs and makes it difficult to breathe.
Identifier: DOID:0050156
Synonyms: cryptogenic fibrosing alveolitis; familial idiopathic pulmonary fibrosis; fibrocystic pulmonary dysplasia; fibrocystic pulmonary dysplasias; Idiopathic Fibrosing Alveolitis, Chronic Form; idiopathic pulmonary fibroses
Parent terms: is a autosomal dominant disease; is a pulmonary fibrosis
